Organism: Mus musculus
Source: DIANA-TarBase v9

Targets supported by HITS-CLIP (7):
Cggbp1, Ddx5, Hbegf, Nucleolin, Rpl23, Setd5, Tsc22d2

microRNA: mmu-miR-7042-5p
